Disease: nephronophthisis 15
Species: Homo sapiens
Database: Rat Genome Database disease ontology annotations
Description: A nephronophthisis that has material basis in homozygous or compound heterozygous mutation in the CEP164 gene on chromosome 11q.
Identifier: DOID:0111123
Synonyms: CEP164-RELATED CONDITION; NPHP15
Parent terms: is a nephronophthisis
Evidence codes: IAGP association of genotype and phenotype

Genes annotated directly (1):
- CEP164 (centrosomal protein 164): IAGP from ClinVar; IAGP from OMIM; IAGP from ClinVar PMID:16199547; 6 more
